Organism: Mus musculus
Source: Alliance of Genome Resources disease annotations
Evidence codes: IEA electronic annotation

Associated genes (1):
- Gja1 (gap junction protein, alpha 1): implicated via orthology, IEA based on GJA1 (Hsa)

Disease: palmoplantar keratoderma and congenital alopecia 1
An ectodermal dysplasia characterized by autosomal dominant inheritance of severe hyperkeratosis, congenital alopecia, and in some patients nail anomalies that has material basis in heterozygous mutation in GJA1 on 6q22.31.
Identifier: DOID:0111244
Synonyms: autosomal dominant palmoplantar hyperkeratosis and congenital alopecia; autosomal dominant palmoplantar keratoderma and congenital alopecia; keratoderma-hypotrichosis-leukonychia totalis syndrome; palmoplantar keratoderma and congenital alopecia, Stevanovic type; PPKCA1; PPK-CA, Stevanovic type
Parent terms: is a physical disorder; is a ectodermal dysplasia; is a Alopecia Congenita Keratosis Palmoplantaris
